Organism: Schizosaccharomyces pombe
Source: Gene Ontology annotations
Aspect: biological process
Evidence codes: IEA electronic annotation

Genes annotated directly (2):
- gal1 (galactokinase Gal1): involved in, IEA
- rbk1 (ribokinase): involved in, IEA

GO term: carbohydrate phosphorylation
The process of introducing a phosphate group into a carbohydrate, any organic compound based on the general formula Cx(H2O)y.
Identifier: GO:0046835
Parent terms: is a carbohydrate metabolic process; is a phosphorylation
